negative regulation of DNA-templated DNA replication initiation
Saccharomyces cerevisiae S288C, Gene Ontology annotations

Any process that stops, prevents, or reduces the frequency, rate or extent of initiation of DNA-dependent DNA replication.

Identifier: GO:0032297
Synonyms: down regulation of DNA replication initiation; down-regulation of DNA replication initiation; downregulation of DNA replication initiation; negative regulation of DNA-dependent DNA replication initiation
Parent terms: is a regulation of DNA-templated DNA replication initiation; is a negative regulation of DNA-templated DNA replication
Regulates: negatively regulates DNA replication initiation
Child terms with annotated genes: negative regulation of mitotic DNA replication initiation (1)
Aspect: biological process
Evidence codes: IMP mutant phenotype

Genes annotated directly (2):
- RIF1 (DNA-binding protein RIF1): involved in, IMP PMID:27820830
- CDC16 (anaphase promoting complex subunit CDC16): involved in, IMP PMID:9660930
